cholesterol biosynthetic process (GO:0006695)
Homo sapiens, miEAA, GO Annotations indirect mature

microRNAs (485):
hsa-miR-106a-5p, hsa-miR-4530, hsa-miR-642a-5p, hsa-miR-595, hsa-miR-4433a-3p, hsa-miR-532-3p, hsa-miR-1305, hsa-miR-5047, hsa-miR-6086, hsa-miR-6801-5p, hsa-miR-6889-3p, hsa-miR-425-5p, hsa-miR-214-3p, hsa-miR-2276-5p, hsa-miR-373-3p, hsa-miR-4734, hsa-miR-4478, hsa-miR-3165, hsa-miR-526b-5p, hsa-miR-888-3p, hsa-miR-3919, hsa-miR-8055, hsa-miR-649, hsa-miR-541-3p, hsa-miR-3666,
hsa-miR-5007-3p, hsa-miR-4715-3p, hsa-miR-1-5p, hsa-miR-302f, hsa-miR-5093, hsa-miR-1972, hsa-miR-24-3p, hsa-miR-4505, hsa-miR-30c-1-3p, hsa-miR-6745, hsa-miR-128-2-5p, hsa-miR-574-5p, hsa-miR-514a-3p, hsa-miR-3121-5p, hsa-miR-4742-3p, hsa-miR-20b-5p, hsa-miR-381-3p, hsa-miR-4504, hsa-miR-3123, hsa-miR-519d-3p, hsa-miR-514b-3p, hsa-miR-542-3p, hsa-miR-7106-5p, hsa-miR-8063, hsa-miR-760,
hsa-miR-107, hsa-miR-937-5p, hsa-miR-128-3p, hsa-miR-363-3p, hsa-miR-3671, hsa-miR-338-3p, hsa-miR-3913-5p, hsa-miR-4797-5p, hsa-miR-615-3p, hsa-miR-4786-5p, hsa-miR-6893-5p, hsa-miR-192-5p, hsa-miR-4731-5p, hsa-miR-6516-3p, hsa-miR-193b-3p, hsa-miR-2113, hsa-miR-342-3p, hsa-miR-541-5p, hsa-miR-454-3p, hsa-miR-19b-3p, hsa-miR-7151-3p, hsa-miR-18a-3p, hsa-miR-1268b, hsa-miR-4685-5p, hsa-miR-181a-5p,
hsa-miR-520h, hsa-miR-149-3p, hsa-miR-93-5p, hsa-miR-301b-3p, hsa-miR-146b-5p, hsa-miR-214-5p, hsa-miR-181b-5p, hsa-miR-6513-5p, hsa-miR-4740-3p, hsa-miR-4747-5p, hsa-miR-6884-5p, hsa-miR-124-3p, hsa-miR-10a-5p, hsa-miR-30b-3p, hsa-miR-548e-3p, hsa-miR-3678-3p, hsa-miR-548av-3p, hsa-miR-4776-3p, hsa-miR-3120-3p, hsa-let-7e-5p, hsa-miR-10a-3p, hsa-miR-6883-5p, hsa-miR-1247-3p, hsa-miR-1278, hsa-miR-6792-5p,
hsa-miR-579-3p, hsa-miR-210-5p, hsa-miR-205-5p, hsa-miR-4719, hsa-miR-6734-3p, hsa-miR-488-3p, hsa-miR-15b-5p, hsa-miR-548s, hsa-miR-4753-3p, hsa-miR-1302, hsa-miR-711, hsa-miR-6858-5p, hsa-miR-3160-3p, hsa-miR-561-3p, hsa-miR-106b-5p, hsa-miR-6779-5p, hsa-miR-3621, hsa-miR-5087, hsa-miR-329-3p, hsa-miR-4658, hsa-miR-130b-5p, hsa-miR-34a-5p, hsa-miR-3161, hsa-miR-498-5p, hsa-miR-181d-5p,
hsa-miR-764, hsa-miR-203b-3p, hsa-miR-558, hsa-miR-5696, hsa-miR-5583-3p, hsa-miR-7-2-3p, hsa-miR-1277-5p, hsa-miR-675-5p, hsa-miR-5690, hsa-let-7d-5p, hsa-miR-6762-5p, hsa-miR-511-3p, hsa-miR-3938, hsa-miR-769-5p, hsa-miR-6776-5p, hsa-miR-2681-5p, hsa-miR-3682-5p, hsa-miR-3122, hsa-miR-362-3p, hsa-miR-548f-3p, hsa-miR-6510-5p, hsa-miR-6730-3p, hsa-miR-198, hsa-miR-3925-3p, hsa-miR-8089,
hsa-miR-7158-3p, hsa-miR-6847-3p, hsa-miR-125b-5p, hsa-miR-223-3p, hsa-miR-519a-3p, hsa-miR-128-1-5p, hsa-miR-627-3p, hsa-miR-92a-2-5p, hsa-miR-6833-3p, hsa-miR-92b-3p, hsa-miR-2115-3p, hsa-miR-361-5p, hsa-miR-4487, hsa-miR-410-3p, hsa-miR-3190-5p, hsa-miR-6744-3p, hsa-miR-6811-3p, hsa-miR-3192-5p, hsa-miR-340-5p, hsa-miR-5011-5p, hsa-miR-6780a-5p, hsa-let-7b-5p, hsa-miR-3612, hsa-miR-4768-5p, hsa-miR-504-3p,
hsa-let-7a-3p, hsa-miR-191-5p, hsa-miR-4670-3p, hsa-miR-3184-3p, hsa-miR-6852-5p, hsa-miR-4269, hsa-miR-556-3p, hsa-miR-4692, hsa-miR-143-5p, hsa-miR-485-5p, hsa-miR-197-3p, hsa-miR-3689a-3p, hsa-miR-92a-3p, hsa-miR-4722-3p, hsa-miR-4742-5p, hsa-miR-877-3p, hsa-miR-6778-3p, hsa-miR-335-5p, hsa-miR-7156-3p, hsa-miR-2053, hsa-miR-18a-5p, hsa-miR-19a-3p, hsa-miR-100-3p, hsa-miR-1910-3p, hsa-miR-519c-3p,
hsa-miR-379-3p, hsa-miR-8059, hsa-miR-4284, hsa-miR-6499-3p, hsa-miR-3176, hsa-miR-363-5p, hsa-miR-4307, hsa-miR-6504-3p, hsa-miR-9500, hsa-miR-223-5p, hsa-miR-6793-5p, hsa-miR-761, hsa-miR-6837-5p, hsa-miR-582-5p, hsa-miR-298, hsa-miR-3670, hsa-miR-6748-5p, hsa-miR-2467-3p, hsa-miR-4749-3p, hsa-miR-4725-3p, hsa-miR-8081, hsa-miR-29b-2-5p, hsa-miR-6759-5p, hsa-miR-6892-3p, hsa-miR-4650-5p,
hsa-miR-196a-5p, hsa-miR-5685, hsa-miR-8073, hsa-miR-4714-3p, hsa-miR-17-5p, hsa-miR-27a-3p, hsa-miR-650, hsa-miR-4700-5p, hsa-miR-9-5p, hsa-miR-4796-3p, hsa-miR-887-5p, hsa-miR-6769a-5p, hsa-miR-6844, hsa-miR-584-3p, hsa-miR-7153-5p, hsa-miR-3667-3p, hsa-miR-7851-3p, hsa-miR-7160-5p, hsa-miR-4471, hsa-miR-1273h-5p, hsa-miR-20a-5p, hsa-miR-766-3p, hsa-miR-450a-1-3p, hsa-miR-23c, hsa-miR-484,
hsa-miR-4295, hsa-miR-374b-3p, hsa-miR-1227-3p, hsa-miR-99a-5p, hsa-miR-1976, hsa-miR-5586-5p, hsa-miR-6769b-5p, hsa-miR-7114-3p, hsa-miR-30a-5p, hsa-miR-624-3p, hsa-miR-6765-3p, hsa-miR-4659a-5p, hsa-miR-7113-5p, hsa-miR-29a-3p, hsa-miR-4280, hsa-miR-513b-5p, hsa-miR-1224-5p, hsa-miR-3915, hsa-miR-4328, hsa-miR-5590-5p, hsa-miR-7-5p, hsa-miR-4323, hsa-miR-335-3p, hsa-miR-302a-5p, hsa-miR-6512-3p,
hsa-miR-627-5p, hsa-miR-155-5p, hsa-miR-6500-3p, hsa-miR-27b-3p, hsa-miR-6864-3p, hsa-miR-5787, hsa-miR-7849-3p, hsa-miR-130b-3p, hsa-miR-3622b-3p, hsa-miR-6715b-5p, hsa-miR-7977, hsa-miR-4689, hsa-miR-3672, hsa-miR-6771-3p, hsa-miR-190a-3p, hsa-miR-202-3p, hsa-miR-4298, hsa-miR-1323, hsa-miR-147b-3p, hsa-miR-6853-5p, hsa-miR-4438, hsa-miR-548a-3p, hsa-miR-3689c, hsa-miR-4277, hsa-miR-377-5p,
hsa-miR-589-5p, hsa-miR-6847-5p, hsa-miR-4257, hsa-miR-215-5p, hsa-miR-6788-5p, hsa-miR-26b-5p, hsa-miR-4784, hsa-miR-526b-3p, hsa-miR-6849-3p, hsa-miR-4279, hsa-miR-1180-5p, hsa-miR-6799-5p, hsa-miR-4676-3p, hsa-miR-8066, hsa-miR-890, hsa-miR-4648, hsa-miR-134-3p, hsa-miR-4728-5p, hsa-miR-1267, hsa-miR-4751, hsa-miR-149-5p, hsa-miR-509-3p, hsa-miR-25-3p, hsa-miR-4659b-5p, hsa-miR-6808-5p,
hsa-miR-206, hsa-miR-4271, hsa-miR-4666a-3p, hsa-miR-142-3p, hsa-miR-5584-3p, hsa-miR-8485, hsa-miR-3614-5p, hsa-miR-140-3p, hsa-miR-4725-5p, hsa-miR-548ar-3p, hsa-miR-452-5p, hsa-miR-4519, hsa-miR-4694-3p, hsa-miR-1268a, hsa-miR-4757-5p, hsa-miR-4746-3p, hsa-miR-103a-3p, hsa-miR-642a-3p, hsa-miR-3133, hsa-miR-642b-3p, hsa-miR-451b, hsa-miR-148a-3p, hsa-miR-6747-3p, hsa-miR-30c-2-3p, hsa-miR-660-3p,
hsa-miR-1-3p, hsa-miR-6785-5p, hsa-miR-29b-3p, hsa-miR-3160-5p, hsa-miR-3124-3p, hsa-miR-3605-5p, hsa-miR-4496, hsa-miR-23b-3p, hsa-miR-6514-3p, hsa-miR-4251, hsa-miR-4466, hsa-miR-7-1-3p, hsa-miR-3929, hsa-miR-300, hsa-miR-1260a, hsa-miR-2110, hsa-miR-6798-5p, hsa-miR-3658, hsa-miR-6720-5p, hsa-miR-455-3p, hsa-miR-3689b-3p, hsa-miR-6516-5p, hsa-miR-654-5p, hsa-miR-3622a-3p, hsa-miR-4517,
hsa-miR-32-5p, hsa-miR-10b-5p, hsa-miR-101-3p, hsa-miR-3150b-3p, hsa-let-7f-1-3p, hsa-miR-4766-3p, hsa-miR-3619-5p, hsa-miR-186-5p, hsa-miR-519b-3p, hsa-miR-421, hsa-miR-146a-5p, hsa-miR-10b-3p, hsa-miR-7154-3p, hsa-miR-1299, hsa-miR-100-5p, hsa-miR-3911, hsa-miR-6805-5p, hsa-miR-375-3p, hsa-miR-6727-3p, hsa-miR-4493, hsa-miR-664b-3p, hsa-miR-665, hsa-miR-130a-5p, hsa-miR-6511a-5p, hsa-miR-548az-3p,
hsa-miR-3973, hsa-miR-873-3p, hsa-miR-6867-5p, hsa-miR-5699-5p, hsa-miR-4753-5p, hsa-miR-6768-5p, hsa-miR-3667-5p, hsa-miR-2355-5p, hsa-miR-5196-5p, hsa-miR-520g-3p, hsa-miR-98-3p, hsa-miR-93-3p, hsa-miR-183-5p, hsa-miR-5193, hsa-miR-3692-3p, hsa-miR-4325, hsa-miR-29c-3p, hsa-let-7b-3p, hsa-miR-324-3p, hsa-miR-655-5p, hsa-miR-4667-5p, hsa-miR-8068, hsa-miR-181c-5p, hsa-miR-210-3p, hsa-miR-6128,
hsa-miR-7151-5p, hsa-miR-4330, hsa-miR-5088-5p, hsa-miR-599, hsa-miR-144-5p, hsa-miR-4514, hsa-miR-603, hsa-miR-6790-5p, hsa-miR-1260b, hsa-miR-6881-3p, hsa-miR-3926, hsa-miR-1913, hsa-miR-892c-3p, hsa-miR-607, hsa-miR-4729, hsa-miR-6826-3p, hsa-miR-367-3p, hsa-miR-6848-5p, hsa-miR-6506-3p, hsa-miR-1224-3p, hsa-miR-219b-3p, hsa-miR-4690-3p, hsa-miR-769-3p, hsa-miR-875-3p, hsa-miR-1227-5p,
hsa-miR-383-3p, hsa-miR-1229-3p, hsa-miR-6868-3p, hsa-miR-4258, hsa-miR-6823-5p, hsa-miR-6846-5p, hsa-miR-4768-3p, hsa-miR-182-5p, hsa-miR-218-5p, hsa-miR-4283, hsa-miR-1827, hsa-miR-4503, hsa-miR-4329, hsa-miR-6845-5p, hsa-miR-320b, hsa-miR-4649-3p, hsa-miR-22-3p, hsa-miR-1301-3p, hsa-miR-571, hsa-miR-1304-5p, hsa-miR-3688-3p, hsa-miR-583, hsa-miR-96-5p, hsa-miR-5693, hsa-miR-23a-3p,
hsa-miR-508-5p, hsa-miR-301a-3p, hsa-miR-7703, hsa-miR-510-3p, hsa-miR-4262, hsa-miR-130a-3p, hsa-miR-767-5p, hsa-miR-548o-3p, hsa-miR-940, hsa-miR-6780b-5p
